mitotic cell cycle
Xenopus tropicalis, Gene Ontology annotations

Progression through the phases of the mitotic cell cycle, the most common eukaryotic cell cycle, which canonically comprises four successive phases called G1, S, G2, and M and includes replication of the genome and the subsequent segregation of chromosomes into daughter cells. In some variant cell cycles nuclear replication or nuclear division may not be followed by cell division, or G1 and G2 phases may be absent.

Identifier: GO:0000278
Parent terms: is a cell cycle
Child terms with annotated genes: mitotic cell cycle process (231)
Aspect: biological process
Evidence codes: IBA biological aspect of ancestor; IEA electronic annotation; ISS sequence or structural similarity

Genes annotated directly (1):
- cenpw (centromere protein W): acts upstream of or within, IEA | involved in, IBA

Genes annotated directly: acts upstream of or within, IEA (15):
- aurka (aurora kinase A)
- cul3 (cullin 3)
- kif15 (kinesin family member 15)
- kif18a (kinesin family member 18A)
- kif18b (kinesin family member 18B)
- mis12 (MIS12 kinetochore complex component)
- ncapd2 (non-SMC condensin I complex subunit D2)
- nek2 (NIMA related kinase 2)
- snx18 (sorting nexin 18)
- snx33 (sorting nexin 33)
- snx9 (sorting nexin 9)
- usp16 (ubiquitin specific peptidase 16)
- wee1 (WEE1 G2 checkpoint kinase)
- wee2 (WEE2 oocyte meiosis inhibiting kinase)
- zw10 (zw10 kinetochore protein)

Genes annotated directly: acts upstream of or within, ISS (8):
abraxas2, arpp19, ensa, mastl, plk1, ppp2r2d, setdb2, ska1

Genes annotated directly: involved in, IBA (47):
- cdt1 (chromatin licensing and DNA replication factor 1)
- cenpe (centromere protein E)
- cenpf (centromere protein F)
- cenpt (centromere protein T)
- cltc (clathrin, heavy chain (Hc))
- dennd1b (DENN/MADD domain containing 1B)
- haspin (histone H3 associated protein kinase)
- kif3a (kinesin family member 3A)
- kif3c (kinesin family member 3C)
- LOC100486059 (uncharacterized LOC100486059)
- mcph1 (microcephalin 1)
- myb (MYB proto-oncogene, transcription factor)
- mybl1 (MYB proto-oncogene like 1)
- mybl2 (MYB proto-oncogene like 2)
- nedd1 (NEDD1 gamma-tubulin ring complex targeting factor)
- nek9 (NIMA-related kinase 9)
- ppp2ca (protein phosphatase 2 catalytic subunit alpha)
- ppp2cb (protein phosphatase 2, catalytic subunit, beta isozyme)
- ptpn6 (protein tyrosine phosphatase non-receptor type 6)
- ska2 (spindle and kinetochore associated complex subunit 2)
- tuba1al (tubulin alpha 1a like)
- tuba1b (tubulin alpha 1b)
- tuba1c (tubulin alpha 1c)
- tuba1cl.2 (tubulin alpha 1c like, gene 2)
- tuba1cl.3 (tubulin alpha 1c like, gene 3)
- tuba1l (tubulin alpha 1 like)
- tuba4a (tubulin alpha 4a)
- tuba5 (tubulin alpha 5)
- tuba8 (tubulin alpha 8)
- tubal3 (tubulin alpha like 3 gene 1)
- tubb (tubulin beta class I)
- tubb1 (tubulin beta 1 class VI)
- tubb2b (tubulin beta 2B class IIb)
- tubb3 (tubulin beta 3 class III)
- tubb4a (tubulin beta 4A class IVa)
- tubb4b (tubulin beta 4B class IVb)
- tubb6 (tubulin beta 6 class V)
- tubd1 (tubulin delta 1)
- tube1 (tubulin epsilon 1)
- tubg1 (tubulin gamma 1)
- tubgcp2 (tubulin gamma complex component 2)
- tubgcp3 (tubulin gamma complex component 3)
- tubgcp4 (tubulin gamma complex component 4)
- tubgcp5 (tubulin gamma complex component 5)
- tubgcp6 (tubulin gamma complex component 6)
- tubz1 (zeta tubulin)
- wdhd1 (WD repeat and HMG-box DNA binding protein 1)

Further genes annotated to more specific terms (215):
naa50, stil, abraxas1, chmp7, lats2, ran, phf13, cacul1, ccne1, nabp2, chfr, reep4, chmp2a, spast, LOC100493774, seh1l, rad51, wdr62, cdk10, plk3, cdk2, tacc2, dnhd1, ccna2, cdk4,
brox, babam1, cdca9, topbp1, mitd1, mcm2, babam2, champ1, prc1, ndel1, map10, aurkb, iqgap3, hus1, akap8, cit, cdc7, nsl1, ptpa, LOC100494653, ttk, fbxo31, unc119, dtl, bub3,
mtmr4, ndc80, ccni, plk2, mus81, kdm8, ccnp, iqgap1, fancd2, dctn1, klhl22, rad9b, cenpk, efhc1, ccnb1.2, fbxl15, gpsm2, ska3, foxm1, bccip, kntc1, TGas113e22.1, rhoc, anapc2, ccndx,
vcp, cdc45, usp37, ncapg2, cdk5rap2, gpr132, cdk1, ccnb3, chek2, kif7, znf830, cdkn1b, kif11, rock1, ube2s, tex14, XB5759208, ppp1cc, mzt1, nbn, kif20b, mcm6, ccna1, ccne2, pola1,
mcm4, rtkn, ckap5, eme2, kif3b, cep126, ankfn1l, cenpc, birc5l, numa1, cdc6, cdc25a, cdc27, cdca8, jtb, plk5, incenp, dctn6, eme1, ccnj, lzts2, ccnd2, kif4a, mad1l1, ncapd3,
kif23, chmp4b, cenpi, tpx2, spdl1, ccnd1, ncaph, pdcd6ip, spc25, tacc1, anln, zwilch, cdk6, rad9a, cdc25c, smc4, prc1.2, ccni2, nde1, ncapg, cdc25b, cdk14, ccno, afg2b, znf207,
cep55, tpd52l1, mapre1, orc1, knstrn, LOC105947858, XB5832479, ccnb5, zmcm3, mtmr3, ankrd53, ankfn1, cenph, brcc3, nusap1, tacc3, rock2, racgap1.2, gpsm1, eml4, ticrr, iqgap2, bub1b, gins1, spdya,
donson, spice1, ankle2, ccnf, wac, rad17, zfyve26, brca1, nipbl, ccnb2, ncaph2, bub1, akap8l, arhgef10, racgap1, clasp1, ccnb1, birc5, ppp6c, cntrob, mcm6.2, skp2, ripply2, myh7b, mre11,
pafah1b1, zfyve19, dlgap5, pcnt, kif21a, kif27, kif21b, clspn, uimc1, lats1, anapc1, lig1, map9, ect2, mad2l1
